# hypertrophic cardiomyopathy 3

Organism: Rattus norvegicus
Source: Alliance of Genome Resources disease annotations
Evidence codes: IEA electronic annotation

A familial hypertrophic cardiomyopathy that has material basis in heterozygous mutation in the alpha-tropomyosin gene (TPM1) on chromosome 15q22.

Associated genes (1):
- Tpm1 (tropomyosin 1): implicated via orthology, IEA based on TPM1 (Hsa), Tpm1 (Mmu)

Identifier: DOID:0110309
Synonyms: cardiomyopathy familial hypertrophic 3; CMH3
Parent terms: is a familial hypertrophic cardiomyopathy
